Transcription factor: MEF2C (myocyte enhancer factor 2C)
Species: Homo sapiens
Database: TFLink, small-scale evidence

Targets (9):
- KLF2 (KLF transcription factor 2): chromatin immunoprecipitation assay, inferred by curator [FANTOM4_via_DoRothEA, GTRD, KEGG_via_DoRothEA, ReMap]; PMID 29126285, 15988006, 27899662, 20211142, 27924024
- VEGFA (vascular endothelial growth factor A): inferred by curator [TRRUST]; PMID 18450586, 29087512
- MAPK7 (mitogen-activated protein kinase 7): inferred by curator [TRRUST]; PMID 11158308, 29087512
- SOST (sclerostin): inferred by curator [TRRUST]; PMID 17696759, 29087512
- NR4A1 (nuclear receptor subfamily 4 group A member 1): chromatin immunoprecipitation assay, inferred by curator [GTRD, ReMap, TRRUST]; PMID 29126285, 29087512, 18079734, 27924024
- CDKL5 (cyclin dependent kinase like 5): inferred by curator [TRRUST]; PMID 29087512, 20513142
- JUN (Jun proto-oncogene, AP-1 transcription factor subunit): chromatin immunoprecipitation assay, inferred by curator [ReMap, TRRUST]; PMID 29126285, 10849446, 29087512, 10523670, 12054430
- MECP2 (methyl-CpG binding protein 2): inferred by curator [TRRUST]; PMID 29087512, 20513142
- CPT1B (carnitine palmitoyltransferase 1B): inferred by curator [TRRUST]; PMID 15356291, 29087512
